# NPPB

Organism: Homo sapiens
Source: DSigDB
Evidence: ChEMBL activity

Targets (2):
- MAPT (microtubule associated protein tau): Potency 3548.1 nM; Potency 4466.8 nM; Potency 5623.4 nM; Potency 3981.1 nM
- CYP2C9 (cytochrome P450 family 2 subfamily C member 9): Potency 7943.3 nM; Potency 501.2 nM; AC50 501.19 nM
